PD193526
Homo sapiens, Probes & Drugs

Targets (4):
- PSMB8 (proteasome 20S subunit beta 8): biochemical pActivity 7.46
- PSMB1 (proteasome 20S subunit beta 1): biochemical pActivity 6.21
- PSMB2 (proteasome 20S subunit beta 2): biochemical pActivity 6.42
- PRE2: inhibitor; covalent
